iModulon: uncharacterized-5 iModulon
Species: Escherichia coli K-12 MG1655
Database: iModulonDB, dataset precise278
Function: Unknown Function
Category: Uncharacterized
Method: independent component analysis of an RNA expression compendium
Expression variance explained: 0.00%

Member genes:
- suhB (b2533): inositol-phosphate phosphatase [Carbohydrate transport and metabolism]
- rph_1 (b3643_1) [Translation, ribosomal structure and biogenesis]
- rnpA (b3704): RNase P protein component [Translation, ribosomal structure and biogenesis]
- yidD (b4557): membrane protein insertion efficiency factor [Function unknown]
